microRNA set: late endosome to lysosome transport via multivesicular body sorting pathway (GO:0061764)
Species: Mus musculus
Database: miEAA, GO Annotations indirect mature

microRNAs (4):
mmu-miR-125b-5p, mmu-miR-329-3p, mmu-miR-362-3p, mmu-miR-466i-3p
